Compound: BENZPHETAMINE
Species: Homo sapiens
Database: Probes & Drugs

Targets (11):
- SLC6A2 (solute carrier family 6 member 2): releasing agent; biochemical pActivity 7.44; drug target
- ADRA2B (adrenoceptor alpha 2B): biochemical pActivity 5.55
- OPRK1 (opioid receptor kappa 1): biochemical pActivity 5.71
- HTR2A (5-hydroxytryptamine receptor 2A): cellular pActivity 4.66
- SLC18A2 (solute carrier family 18 member A2): inducer, inhibitor; drug target
- ADRA1A (adrenoceptor alpha 1A): agonist; biochemical pActivity 5.16; cellular pActivity 4.89
- KCNH2 (potassium voltage-gated channel subfamily H member 2): biochemical pActivity 4.84
- ADRA2A (adrenoceptor alpha 2A): agonist
- SLC6A3 (solute carrier family 6 member 3): inhibitor; biochemical pActivity 5.0
- SLC6A4 (solute carrier family 6 member 4): biochemical pActivity 7.12
- ADRA2C (adrenoceptor alpha 2C): biochemical pActivity 6.17
